Disease: dilated cardiomyopathy 1S
Species: Caenorhabditis elegans
Database: Alliance of Genome Resources disease annotations
Description: A dilated cardiomyopathy that has material basis in mutation in the MYH7 gene on chromosome 14q12.
Identifier: DOID:0110454
Synonyms: CMD1S
Parent terms: is a autosomal dominant disease; is a left ventricular noncompaction; is a dilated cardiomyopathy
Evidence codes: IEA electronic annotation

Associated genes (5):
- myo-1 (Myosin-1): implicated via orthology, IEA based on MYH7 (Hsa), Mhc (Dme)
- myo-3 (Myosin-3): implicated via orthology, IEA based on Mhc (Dme)
- myo-5 (MYOsin heavy chain structural genes): implicated via orthology, IEA based on MYH7 (Hsa), Mhc (Dme)
- unc-54 (Myosin-4): implicated via orthology, IEA based on MYH7 (Hsa), Mhc (Dme)
- myo-2 (Myosin-2): implicated via orthology, IEA based on MYH7 (Hsa), Mhc (Dme)
